Organism: Homo sapiens
Source: ChEA3 tissue library, ovary
Content: genes co-expressed with the factor in samples of this tissue

Co-expressed genes (300):
GUSBP3, OR56A1, RP11-15J10.8, ZNF402P, SHLD2P3, RP11-321E2.2, GU182343.1, EFL1P1, CLRN1, TUBB8, SEPTIN7P3, AK4P6, RP11-181D18.4, TAF1L, RP11-461G12.2, PRG2, ACTRT2, TRPC5, SOCS5P5, HNRNPA3P3, RP11-553L6.3, RP11-118D22.3, PUDPP3, RPL5P16, ARPC3P1,
CHCHD3P2, RPS3AP34, GS1-383H3.6, RP4-673D20.6, CTC-534B23.1, AP003385.2, MARK2P17, RSU1P3, HNRNPA1P61, TSEN15P2, RP11-973N13.2, FYB1, TUBB8B, TNFRSF17, WFIKKN2, RP11-383F6.1, HMGB3P26, MEIS3, SAPCD2P1, RP11-174F8.1, CICP17, FRMPD4, CACNG3, RP11-707M1.7, SPDYE18,
NUS1P3, TUBAP1, MTCO1P14, RPL23AP91, GIMAP6, RP11-307E17.11, RP11-791G16.4, HMGB3P6, AIRE, SMIM35, NDUFB4P9, C1QBPP1, RP11-568G20.2, RPS15AP18, MTND1P16, RBP2, PCDHGB8P, ARID3C, RP11-432M8.3, RNF4, HNRNPA1P33, TRBV12-2, AC133551.1, CHCHD3P3, RP11-407P15.1,
MKRN2OS, HNRNPA1P60, ZNF629, RP11-218E15.1, CFAP144P1, CTSE, CFAP58, SETP10, IGKV3D-31, SCRT2, EFCAB7, AC124312.1, RPS3AP40, PVALB, METTL15, PDPK2P, RP11-54F2.1, OR2A14, AC009133.23, HOXC9, SOX9, RP11-321E2.9, ARSLP1, CHCHD2P2, POU5F1B,
PGBD5, IQCC, CYTIP, AC009950.1, H1-9P, TP53TG3F, NECTIN1, CLEC19A, AIFM3, RP11-321E2.8, OR1L3, AC073052.1, TUBA5P, TTC9B, RP11-236F9.2, KRT18P12, RP11-1348G14.7, CIMIP5, RP11-476I15.6, RP11-383J24.2, CDC42P5, RPS27P20, RPS18P13, RP11-274J2.1, KRT17P7,
DCAF4L1, CILK1, SCYL3, SNRPEP9, BCL6B, BOLA3P3, NPM1P39, AC016577.1, PRKY, RP13-26D14.2, VEGFD, ZBTB24, SMCO2, RP11-95M15.2, DDX43, GOLGA6L11P, ZSWIM3, RP11-263K4.1, NDNF, RP11-570G20.1, MRPL58, NAXE, TLCD3B, OR5BJ1P, FRG1DP,
PRKXP1, MTCO1P15, MAP4K5, CROCCP4, RP11-1223D19.1, CAPS2, LINGO1, RP4-592A1.2, RP11-1H8.6, RP1-27O5.3, SALL4P2, CIBAR1P1, RP11-104G3.7, AKR1C5P, TPM4P1, AC005014.5, CYP4F24P, HBM, ELOVL6, MBTD1, CPNE2, HSPD1P10, RP11-644F5.15, PM20D1, RPL9P30,
SYDE2, PMF1-BGLAP, TDRD6, AGAP12P, RP6-22P16.1, BRDT, KNCN, TTC3P1, AIMP1P1, SIX3, RP11-330M2.4, RHBDL2, RPL17P33, PRKCG, TVP23CP1, RP11-876N24.1, IGLVIVOR22-2, ASTL, UNC13C, ZNF510, CTC-273B12.7, CTC-559E9.9, NBPF5P, AADACL4, SUSD1,
RPL29P24, CCDC192, RTL1, RP11-598O12.1, KMO, RPL7P21, RP11-646I6.3, SP2, ATAD5, SLC36A3, TCEAL6, RP3-469D22.1, RP11-432M8.4, PHF21B, CYLC2, RP11-8L18.3, PATL2, ANO7, DCC, KCNK10, HNRNPA1P39, PRMT8, CMA1, ASB14, OPALIN,
RP11-557J10.3, AC130360.8, AC009022.1, CYP4V2, CH17-385C13.2, CLEC4A, AC009506.2, AMER2, RP11-848G14.5, RP11-172F4.2, ZNF782, AC130360.7, GOLM2P1, CRB1, SVOPL, PCDHB7, E2F8, GTF2A1L, RNASE9, ATP6V0A2, WTIP, ABTB3, HNRNPA1P7, ADGRE4P, FLT3LG,
WDR38, RP11-347H15.6, ANGPT4, RP11-318G8.2, ISLR2, TAAR8, ARMC2, IGHV3OR15-7, TPTE2P5, GP5, RP11-64B16.2, SPDYE15, NIP7P3, OR2B2, DNAAF3, RP11-129H15.4, RP11-619A10.1, SYN2, KRT8P48, PRDX3P1, RAC1P3, RANP8, RND2, SLC46A2, KLHL3,
PNLIPRP2, CD244, ANKRD30B, LDHBP1, GPX6, CEACAMP10, EPHB3, AC026348.1, AP000619.5, ADAM22, AC097374.2, AC009237.10, TET1, RP11-511P7.4, RP11-467J12.3, RCC2P4, RP11-345J4.1, HLA-DRB7, H3P16, SLC25A38P1, RAB1A, GSTT2, CDK12, RPS27P26, RP11-213G2.3

Transcription factor: TFAP2D (transcription factor AP-2 delta)
